Organism: Saccharomyces cerevisiae S288C
Source: Saccharomyces Genome Database phenotype annotations

Genes whose perturbation gives this phenotype (43):
- AIM39 (Aim39p): null, systematic mutation set PMID:27693354
- ARO4 (3-deoxy-7-phosphoheptulonate synthase ARO4): activation, classical genetics, accumulates 1.5 - 3 times more phenylalanine than wt PMID:1723662; null, classical genetics, SD with L-met, L-his, ura, and L-leu | phenylalanine (0.9mM), significant accumulation of phenylalanine in cells fed with phenylalanine; also results in amyloid-l PMID:41631352
- ARO80 (Aro80p): null, classical genetics PMID:34788829; reduction of function, classical genetics PMID:34788829
- BNA2 (dioxygenase BNA2): overexpression, classical genetics, ~1.9-fold increase in phenylalanine, a metabolite of the shikimate and aromatic amino acid biosynthe PMID:32493904
- BNA4 (kynurenine 3-monooxygenase): null, systematic mutation set PMID:27693354
- BRE5 (Bre5p): null, systematic mutation set PMID:27693354
- DEG1 (pseudouridine synthase DEG1): null, systematic mutation set PMID:27693354
- DHH1 (DExD/H-box ATP-dependent RNA helicase DHH1): null, systematic mutation set PMID:27693354
- EAP1 (Eap1p): null, systematic mutation set PMID:27693354
- HUR1 (Hur1p): null, systematic mutation set PMID:27693354
- IPK1 (inositol pentakisphosphate 2-kinase): null, systematic mutation set PMID:27693354
- LEU4 (2-isopropylmalate synthase LEU4): null, systematic mutation set PMID:27693354
- MAP1 (methionine aminopeptidase MAP1): null, systematic mutation set PMID:27693354
- MDM32 (Mdm32p): null, systematic mutation set PMID:27693354
- NPR3 (Npr3p): null, systematic mutation set PMID:27693354
- PEP7 (phosphatidylinositol-3-phosphate binding protein): null, systematic mutation set PMID:27693354
- PFK1 (6-phosphofructokinase subunit alpha): null, systematic mutation set PMID:27693354
- PFK26 (6-phosphofructo-2-kinase): null, systematic mutation set PMID:27693354
- PHO85 (cyclin-dependent serine/threonine-protein kinase PHO85): null, systematic mutation set PMID:27693354
- PMR1 (Ca(2+)/Mn(2+)-transporting P-type ATPase PMR1): null, systematic mutation set PMID:27693354
- POR2 (putative porin POR2): null, systematic mutation set PMID:27693354
- PRS3 (ribose phosphate diphosphokinase subunit PRS3): null, systematic mutation set PMID:27693354
- PRX1 (thioredoxin peroxidase PRX1): null, systematic mutation set PMID:27693354
- PXP2 (Pxp2p): null, systematic mutation set PMID:27693354
- REG1 (protein phosphatase regulator REG1): null, systematic mutation set PMID:27693354
- RNR4 (ribonucleotide-diphosphate reductase subunit RNR4): null, systematic mutation set PMID:27693354
- ROT2 (glucan 1,3-alpha-glucosidase ROT2): null, systematic mutation set PMID:27693354
- RPP1A (ribosomal protein P1 RPP1A): null, systematic mutation set PMID:27693354
- RRD2 (peptidylprolyl isomerase RRD2): null, systematic mutation set PMID:27693354
- RTG2 (Rtg2p): null, systematic mutation set PMID:27693354
- RTT103 (Rtt103p): null, systematic mutation set PMID:27693354
- SIL1 (Sil1p): null, systematic mutation set PMID:27693354
- SIT4 (type 2A-related serine/threonine-protein phosphatase SIT4): null, systematic mutation set PMID:27693354
- SKP2 (putative SCF ubiquitin ligase complex subunit SKP2): null, systematic mutation set PMID:27693354
- SLX1 (endonuclease): null, systematic mutation set PMID:27693354
- SPT10 (Spt10p): null, systematic mutation set PMID:27693354
- SPT8 (SAGA complex subunit SPT8): null, systematic mutation set PMID:27693354
- VIP1 (inositol polyphosphate kinase VIP1): null, systematic mutation set PMID:27693354
- XRN1 (chromatin-binding exonuclease XRN1): null, systematic mutation set PMID:27693354
- YDJ1 (type I HSP40 co-chaperone YDJ1): null, systematic mutation set PMID:27693354
- YGL007C-A (uncharacterized protein): null, systematic mutation set PMID:27693354
- YGL041C-B (uncharacterized protein): null, systematic mutation set PMID:27693354
- YRR1 (Yrr1p): null, systematic mutation set PMID:27693354

Phenotype: chemical compound accumulation: increased (phenylalanine)
Parent terms: is a chemical compound accumulation: increased
